X-linked mutilating palmoplantar keratoderma with periorificial keratotic plaques
Drosophila melanogaster, Alliance of Genome Resources disease annotations

A mutilating palmoplantar keratoderma with periorificial keratotic plaques that has material basis in hemizygous mutation in the MBTPS2 gene on chromosome Xp22.12.

Identifier: DOID:0112012
Synonyms: OLMSX; PPKMX; X-linked Olmsted syndrome
Parent terms: is a X-linked recessive disease; is a mutilating palmoplantar keratoderma with periorificial keratotic plaques
Evidence codes: IEA electronic annotation

Associated genes (1):
- S2P (site-2 protease): implicated via orthology, IEA based on MBTPS2 (Hsa)
